NOTCH4 (Homo sapiens): relations recorded in curated interaction databases

NOTCH4 interacts with AP2B1 (IntAct) [PMID 35044719]; APP (IntAct) [PMID 32814053]; DLL4 (HPRD) [PMID 11739188, 12814948]; EGFL7 (BioGRID) [PMID 19503073]; ELOC (BioGRID) [PMID 22001063]; FBXW7 (HPRD) [PMID 11585921, 18094723]; MAML1 (BioGRID/HPRD) [PMID 11101851]; MAML2 (HPRD) [PMID 12370315, 19995916, 20361945]; MDM2 (BioGRID) [PMID 21402876]; PSEN1 (HPRD) [PMID 11090127, 11518718, 20361945]; PSEN2 (HPRD) [PMID 11518718]; RBPJ (HPRD) [PMID 11518718, 15187023, 18836481]; SCAMP2 (HPRD) [PMID 12370315]; SMAD2 (BioGRID/HPRD) [PMID 16007227]; SMAD3 (BioGRID/HPRD) [PMID 16007227]; SMAD4 (BioGRID/HPRD) [PMID 16007227]; TP53 (BioGRID) [PMID 21402876].
NOTCH4 is in a complex with MAML3 (CORUM) [PMID 12370315].